AML - Acute myeloid leukemia_Mononuclear Leukocyte_GSE2191
Homo sapiens, Harmonizome dataset GEO Signatures of Differentially Expressed Genes for Diseases

Study: GSE2191
Link: http://www.ncbi.nlm.nih.gov/geo/query/acc.cgi?acc=GSE2191
Set type: disease perturbation
Association: gene-disease associations by differential expression of gene following disease perturbation
Measurement: gene expression by microarray

Increased expression (300):
ZC3H15, GNL2, PABPC1, PPP2R5E, SSB, PPIG, AP3B1, BCLAF1, TMED5, EIF4G2, SLC25A36, KTN1, DEK, DNTTIP2, NUBP1, MPHOSPH10, EIF3E, SRSF11, COPS2, RNF6, SREK1, SH3BGRL, EBAG9, TAX1BP1, NIPBL,
COPS5, DDX5, NMI, CEBPZ, EIF3M, RPS24, PYROXD1, HSP90B1, SUB1, RPL7, COPB1, BMS1, SMARCA5, UBXN4, SUZ12, HTATSF1, EIF6, ANKRD12, PIGB, PNISR, ZBTB11, PSMA4, NBN, SRP72, PSME4,
ROCK1, NACA, PPWD1, PTEN, HSP90AA1, ZNF451, WASHC4, LSM14A, MORC3, MBNL1, STXBP3, ZZZ3, UQCRB, LOC100129361, ZMYM2, MTREX, TUG1, RBM39, VPS26A, MAPK6, SNRPB2, SRSF6, LARP7, MARCHF7, ATP1B3,
CLASRP, FCHO1, MYCBP2, CCT4, XPO1, HNRNPA3, PPIP5K2, SRP19, EIF4A2, PSMD3, RPL17, DKFZP586I1420, FRG1, GALNT1, CNOT9, CHD9, SNX2, TCERG1, ZNF337, THUMPD1, FIG4, BACH1, GDI2, TMEM87A, MAK16,
TAF1C, KRT8, HDAC2, EIF5, RAD21, IDH3G, NARS1, CTSZ, DDX39B, BZW1, PSMC6, BANF1, KARS1, PSMA1, SEC24B, BUD31, PRPF18, CBX3, GCFC2, TAGLN2, ERCC5, DHX15, MTMR6, HAT1, NSA2,
ESD, RSRC2, PTP4A2, PARP2, PRRC2C, RPS6KB2, BLTP1, RECQL, CETN2, PMM1, PRRG1, CUL5, MYO7A, SMC3, SLC25A42, SEC63, ABO, PTPRC, ZFAND5, LMTK1, ERCC6, NPM1, CAPZA1, CUL4B, PRKRA,
RBM6, OTUD4, CHD1, CEP350, CLTC, PPP1CC, MBTPS1, PIKFYVE, MTRR, SF3B1, STAG2, GRIP2, SRSF5, TOP2B, PLCB2, HSPA9, SSTR5, UBE4B, EXOSC8, NAA10, HNRNPH3, DNM1L, SMURF2, PDE3B, THAP12,
RTCA, RBBP8, LUC7L3, SEC62, USP1, TMEM123, PDIA3, PIK3CA, FRYL, SUPT5H, FLAD1, JUND, EIF2S2, HNRNPA1, ZNHIT1, GOLGA4, ZFC3H1, CNBP, DDX46, ASAH1, TAF9, ZC3HAV1, CFDP1, CAPRIN1, MMUT,
ALDOB, PIK3C3, FNBP4, RPS27A, IGF2, SFPQ, CCDC6, ZNF292, SH3YL1, ARIH1, RANBP2, ZEB2, CFL2, EIF4G3, RNGTT, USP8, NIPSNAP2, ENTPD6, YTHDF3, UTRN, FUBP1, DUSP3, DENND4A, SYNCRIP, TPP2,
SEM1, NOL7, SMC5, TUBA1A, OS9, UBA2, ZNF148, GSK3A, ATP2B1, METAP1, ELF1, PDHX, DNAJC11, PRPF40A, BNIP1, ACTR2, PPP1R12A, SECISBP2L, UPF3A, MBD4, HNRNPH2, ZNF146, SCFD1, TLK1, PIBF1,
SLC4A2, PAPOLA, TMF1, ERI3, OSBPL8, C1D, EID1, WTAP, EIF3H, CD81, TRIM13, TRA2B, CUL2, COPS6, OTUB1, PSMB3, VRK1, TWF1, TOP1P2, GAA, AMPD2, MED6, TIAL1, URI1, NUCLEOLIN,
ING3, FNTA, DDX3X, TRAPPC8, AQP2, HSPD1, CLDND1, FLNA, EPS15, TARS1, HSPA5, CTNNB1, C6orf62, EEF1A1, PHF3, ETF1, BPTF, NDUFS1, CFD, IDI1, BAX, EMP3, RNMT, CD55, UBR5

Decreased expression (300):
CLPS, CYP1A2, DGCR6L, MYL2, HDGF, ARID1A, DAPK2, NSD2, CAMP, RNF115, CAPZB, ANXA11, SEC22B, XPO6, WDR1, TUBG1, GCN1, CRYBA4, LORICRIN, NOTCH3, YWHAH, ANK1, CREBBP, ATP2A1, RCOR1,
PRKCE, LBP, NFIA, MVK, BAG1, VAMP3, CS, ZDHHC3, AMFR, CNPPD1, PCBP2, PRPSAP1, ORC1, SNX27, SEMA4D, TMED9, KDM3B, SRSF9, SLC13A2, HIPK1, WIPF2, NUP188, SEC61G, NDUFAF3, UPF1,
CDIPT, EIF1B, RPIA, DLG3, GNG5, GRM4, H2AZ1, CDYL, TRIP13, SSR4, NFYB, PCSK6, CELSR2, CDK5R2, ZNF384, TAGLN, AP2M1, SSR2, IGKC, FBXO46, NECAB3, TCF3, GGT5, TCOF1, RAE1,
SIK3, ESPL1, STAT3, TIMELESS, TAX1BP3, GPR17, ARF5, DPF2, ACLY, BGN, PHF2, COL6A2, SLC7A1, RABAC1, IST1, NDUFC1, NCAPD2, MPC2, RAD54L, RPL15, FOXJ2, HIRA, YIPF6, CABIN1, NOP2,
SETD1B, HPN, CHI3L1, LOC391322, COX7A2L, KRT2, TRRAP, SGSM2, TRIM66, SLC5A2, ILK, MYL12A, DDB1, LASP1, TRAPPC3, FBXO7, LUZP1, CRAT, POGZ, SEMA5A, CHIT1, TLN2, CCKAR, SEC61B, UBE2D2,
CRCP, MTMR3, OPRL1, SLC1A4, MYH9, ST6GAL1, ALAS1, H2AZ2, ARCN1, RPA3, DCTN2, SLPI, MTMR1, PPM1H, DHCR7, MCM2, P3H3, SNRPE, JRK, MDC1, QDPR, CPT1A, HMGB1, STK24, RALB,
LYPD3, MYH2, ADCY6, STX3, MFN2, CHD8, SRSF2, CLPTM1, SREBF1, TXNL4A, KRT5, TMEM11, EHD1, ANXA7, VCL, ARHGEF2, ECE2, KIR3DL3, UVRAG, ZWINT, TMED2, CTTN, CLASP1, RETREG3, PAXIP1,
SUN1, WDR37, GOLGA3, ARF4, FTSJ1, OCRL, SLC6A9, SERINC3, IGFBP5, RSU1, GANAB, PGM1, HAX1, SART3, HMGN2, UBQLN2, GCA, DEGS1, SF3A1, ATP1A4, GOT2, USP5, SCRIB, SRRM1, CSNK1D,
BAHD1, LPO, OAZ1, LOC728093, RPP30, CAMKK2, CASC3, TUBB2B, CYP4B1, MXRA8, TK1, KRT10, MKRN1, RNF44, IFITM2, ASH2L, TNFRSF17, SPOCK2, PRDX4, MGRN1, TSPO2, GPATCH8, CTF1, UBE2I, CRHR1,
CD63, C1QB, PSMF1, COA1, KLC1, SLC25A44, PLIN1, IDH2, UBE3B, PPP2CB, ASNS, NEDD4L, CENPA, POLE3, TACSTD2, GNB1, PPP1R3D, TALDO1, SH2B1, DUT, COL1A2, RNF114, MFAP2, RAB13, TXN,
LOC646652, RANBP3, H4C3, ARIH2, SMAD9, FOSL1, BAAT, SIN3B, CHMP2A, TCL1B, EIF4EBP2, C1orf216, PSMB7, GRAMD4, DAP, ARF3, SCN4A, RANBP1, HTRA2, MME, ODF1, POM121, TYMS, IRF2, ENC1,
APC2, KCNN3, FPR2, CD8A, M6PR, MICB, ARSL, FOXO3, CRH, F8, PFKFB2, LDHA, SRCAP, CELA2A, XPO7, FAM8A1, ZNF134, SIAH2, H2BC10, GHRH, NUP62, R3HDM2, SCARB2, XBP1, VPS52
